Organism: Nakaseomyces glabratus CBS 138
Source: Gene Ontology annotations
Aspect: biological process
Evidence codes: IEA electronic annotation

Genes annotated directly (1):
- CAGL0F00671g: acts upstream of or within, IEA

GO term: protein transport to mating projection actin fusion focus
A process in which a protein is transported to a location within an actin fusion focus.
Identifier: GO:1904601
Synonyms: protein localisation in actin fusion focus; protein localisation to actin fusion focus; protein localization in actin fusion focus
Parent terms: is a protein transport; part of cytogamy
